Ptgfrn
Mus musculus, miEAA, NPInter mature

microRNAs (27):
- mmu-miR-133a-3p
- mmu-miR-106a-5p
- mmu-miR-871-5p
- mmu-miR-20b-3p
- mmu-miR-293-3p
- mmu-miR-320-3p
- mmu-miR-574-3p
- mmu-miR-384-3p
- mmu-miR-138-5p
- mmu-miR-6240
- mmu-miR-17-3p
- mmu-miR-30d-5p
- mmu-miR-6383
- mmu-miR-1936
- mmu-miR-93-3p
- mmu-miR-467a-3p
- mmu-miR-30a-3p
- mmu-miR-1968-5p
- mmu-miR-361-5p
- mmu-miR-30e-3p
- mmu-miR-666-3p
- mmu-miR-292a-3p
- mmu-miR-20a-3p
- mmu-miR-30c-2-3p
- mmu-miR-290a-3p
- mmu-miR-30b-3p
- mmu-miR-106b-3p
